# ZAK INHIBITOR 6P

Organism: Homo sapiens
Source: DGIdb

Targets (7):
- LCK (LCK proto-oncogene, Src family tyrosine kinase): inhibitor; GuideToPharmacology
- MAP3K20 (mitogen-activated protein kinase kinase kinase 20): inhibitor; GuideToPharmacology
- LIMK2 (LIM domain kinase 2): inhibitor; GuideToPharmacology
- RIPK2 (receptor interacting serine/threonine kinase 2): inhibitor; GuideToPharmacology
- LIMK1 (LIM domain kinase 1): inhibitor; GuideToPharmacology
- BLK (BLK proto-oncogene, Src family tyrosine kinase): inhibitor; GuideToPharmacology
- ABL1 (ABL proto-oncogene 1, non-receptor tyrosine kinase): inhibitor; GuideToPharmacology
